Breast mass
Homo sapiens, Human Phenotype Ontology gene annotations

A breast lump is any discrete mass in a breast noticed by the patient, significant other, or physician.

Identifier: HP:0032408
Synonyms: Breast lump
Parent terms: is a Abnormal breast morphology

Genes with this phenotype in their diseases (1):
- SPTBN1 (spectrin beta, non-erythrocytic 1): developmental delay, impaired speech, and behavioral abnormalities (OMIM:619475, 1/29)
